Organism: Mus musculus
Source: DoRothEA, low-confidence levels D and E
Confidence scale: A (highest, curated) to E (lowest, predicted from motifs or co-expression)

Confidence E, positive mode of regulation (436):
1110004F10Rik 1110065P20Rik 1700001O22Rik Abhd16b Abi1 Acad8 Acsf3 Adgrg7 Ahcyl2 Aimp1 Ak6 Akap9 Aldh1a2 Ambra1 Anapc15 Anapc15-ps Ank2 Anks4b Ankub1 Anxa10 Apba2 Apbb1ip Aptx Atp6ap1l Atp9b
BC031181 BC035947 Bloc1s5 Brd3 Brinp2 Btbd3 Btbd7 Calcrl Calm1 Ccdc180 Ccdc3 Ccdc80 Ccpg1 Cdhr1 Cdsn Cep350 Cep55 Cfap61 Cfap65 Cfap91 Chd1l Chd2 Chrm5 Clcn5 Cldn3
Clstn3 Cnga3 Cngb3 Col19a1 Cpq Cracdl Crisp2 Cry1 Cyb5a Cybc1 Cyfip2 Cyp3a11 Cyp3a13 Cyp3a16 Cyp3a25 Cyp3a41a Cyp3a41b Cyp3a44 Cyp3a57 Cyp3a59 Cyp4f14 Cyp4f15 Cyp4f40 Daam2 Ddx11
Ddx3y Ddx42 Dedd Defb14 Defb15 Defb22 Defb34 Dexi Dhrs7 Dnajb4 Dnajc3 Dock2 Dph5 Dpp10 Dpp8 Eif3a Eif3h Elmo1 Elmod1 Elp1 Enpp1 Epdr1 Erc2 Ermap Esrrg
Exoc5 Fam174c Fbxl13 Fbxl7 Fbxo9 Fer Foxred2 Frg2f1 Frmpd3 Fxyd2 Fxyd6 Fyn Galnt16 Gask1a Gatad2b Gda Gip Gng8 Golm1 Gpbp1 Gpr137 Gprc5c Gramd2b Greb1 Gstcd
Gstk1 H2bc14 H4f16 Hcrt Hdac9 Hectd4 Heg1 Heph Hspa9 Il19 Impg2 Iqsec1 Ivd Kcna1 Kcnj13 Kcnt2 Kctd6 Kif20b Kif5b Klhl14 Klhl20 Klrb1 Klrb1a Klrb1b Klrb1c
Klrb1f Kras Krt80 Krtap3-2 Krtap3-3 Lancl2 Lix1 Lrch3 Lrrc23 Lrrc4b Lxn Macrod2 Mael Map1lc3a Map1s Map7 Mapk10 Med12l Med19 Meox1 Mepe Mff Mga Mgam Mgst1
Mid2 Mideas Mitf Mlkl Mllt6 Mlxip Mmp8 Mms19 Mon2 Mrpl51 Mrps33 Ms4a14 Msi2 Mtdh Mthfd2l Muc15 Myo3b Myocd Myom3 Nanp Napg Ncapd2 Nccrp1 Ndnf Nfatc4
Nid2 Nkain4 Nmrk1 Noazfp Npas4 Nr1i3 Nrbp1 Ntm Ntrk2 Oaz3 Ogdh Ogdhl Ogt Oprm1 Or10x1 Or10x4 Or2h1 Or2h1b Or2h2b Or2h2c Or2j3 Or2w1 Or2w1b Or5h17 Or5h18
Or5h19 Or5h22 Or5h23 Or5h25 Or5h26 Or5m9 Or5m9b Or7a36 Or7a38 Or7a40 Or7a42 Or8i2 Or9q2 Osbpl7 Oscp1 Ostf1 Otol1 Pam Parp11 Pbx3 Pcdh11x Pcdh18 Pcdha5 Pcid2 Pcnx4
Pcp2 Pcx Pde4c Pde7a Pdpk1 Phip Phtf1 Pias4 Picalm Pik3c2a Pin4 Pitx1 Pkhd1 Pkm Plagl1 Plekha5 Podnl1 Pou2f1 Ppbp Ppef1 Ppp1r1b Ppp4r1 Prdm10 Prkar1a Prss1
Prss2 Prss3 Prss56 Prtg Psat1 Ptcd3 Ptdss1 Ptpn12 Ptprz1 Qtrt2 Rab27a Rab3gap1 Rab4b Rabgap1l Raet1d Raet1e Rassf6 Rbm4 Rcan1 Rcor1 Rdh13 Reck Reg3a Reg3b Reg3d
Reg3g Ren1 Retsat Rex1bd Rgma Rgmb Rgs3 Rgs8 Rin2 Rln1 Rnase9 Rnf149 Rttn Rwdd2a Rxylt1 Sall4 Samsn1 Satb2 Scart1 Scimp Sclt1 Scn1a Sco1 Sec16b Sec23ip
Sel1l Serpini2 Sgk2 Sh3tc2 Shroom2 Siah3 Sis Slc17a1 Slc18a1 Slc22a1 Slc25a19 Slc34a1 Slc35a1 Slc35f4 Slc46a3 Slc7a13 Slco1b2 Slu7 Smarce1 Sncaip Snd1 Sox6 Spag9 Srgap2 Srp54a
Srp54b Srp54c Stag3 Stambp Stard13 Stil Stk32c Stk35 Sycp2l Syne1 Taf9 Tal1 Tas2r103 Tas2r109 Tas2r110 Tas2r113 Tas2r115 Tas2r116 Tas2r117 Tas2r123 Tas2r125 Tas2r129 Tas2r140 Tbc1d10a Tchh
Tdrkh Tesk2 Tex101 Thsd7a Thtpa Thyn1 Tigd2 Tiprl Tlcd4 Tle4 Tlx2 Tmed5 Tmem126a Tmem263 Tmem45b Tmem69 Tnfaip8l1 Tomm70a Tra2a Traf2 Trappc6b Triqk Try10 Try4 Try5
Ttll12 Ttll2 Txk Txlnb Ube2d3 Unc13b Unc5a Upf1 Usp11 Usp2 Usp40 Usp9y Vcam1 Vdac2 Veph1 Vezt Vps16 Vsig8 Vtcn1 Wdr27 Wdr35 Wipf2 Yme1l1 Zdhhc5 Zfhx3
Zfp1 Zfp142 Zfp382 Zfp64 Zfp652 Zfp78 Zfp853 Zg16 Zmpste24 Zranb1 Zscan26

Transcription factor: Esx1 (extraembryonic, spermatogenesis, homeobox 1)
